Organism: Drosophila melanogaster
Source: FlyEnrichr library GO Biological Process GeneRIF Predicted zscore
Set type: genes predicted for the term from their co-expression with genes already linked to it

Genes (91):
Exo84 Hrs cindr scra pnr Ge-1 CG7054 CG3251 Nsun2 yki scaf LKRSDH Manf Arf1 drk Mo25 Rab35 IntS14 cpb Pat1 raw Cdc42 Gr61a mst Sara
S6k Strica Vang ncd sau RhoGAP18B fs(1)Yb tsh Swip-1 Arp3 pnt blanks Patj Dark Rac1 SREBP Opa1 p115 EndoGI Madm Pngl CaBP1 cpa yata MAPk-Ak2
AGO2 Tbce aop dos zfh1 ImpL2 l(2)gd1 CtsL1 Moe Sec6 Syb Vps16A Septin2 egr Jra GM130 spi Cyfip asrij gammaCOP CDase Rab11 Rip11 loco Pvr
ena Ssu72 step Hipk Gp93 scf RNaseZ sqh Xbp1 Pi3K92E PPO3 Rala Eb1 Pak3 Rab6 CycY

Gene set: UDP-N-acetylglucosamine biosynthetic process (GO:0006048)
